Relations of Homo sapiens FMR1 in curated interaction databases, through Pathway Commons

FMR1 interacts with AATK (IntAct/BioGRID) [PMID 35384245]; ABCF1 (IntAct) [PMID 32525608]; ACOT7 (IntAct/BioGRID) [PMID 26949739]; ACSL1 (IntAct) [PMID 31413325]; ACTN1 (IntAct) [PMID 31413325]; ADAR (IntAct/BioGRID) [PMID 26949739]; ADGRL2 (IntAct) [PMID 31413325]; AFF4 (IntAct) [PMID 31413325]; AGO1 (IntAct/BioGRID) [PMID 17932509]; AGO2 (BioGRID) [PMID 29395067]; AGR2 (IntAct) [PMID 32525608]; AHCY (IntAct) [PMID 28877994]; AHNAK (BioGRID) [PMID 29395067]; AHNAK2 (IntAct) [PMID 32525608]; AIDA (IntAct) [PMID 31413325]; AKAP6 (IntAct) [PMID 31413325]; AKAP8L (IntAct) [PMID 31413325]; AKAP9 (BioGRID) [PMID 30217970]; ALDOC (IntAct/BioGRID) [PMID 21653829]; ALG13 (BioGRID) [PMID 29395067]; ANAPC7 (IntAct) [PMID 31413325]; ANKHD1 (BioGRID) [PMID 29395067]; ANKRD17 (BioGRID) [PMID 29395067]; ANKRD36 (IntAct) [PMID 31413325]; ANKRD36B (IntAct) [PMID 31413325].
FMR1 interacts with ANLN (BioGRID) [PMID 31586073]; AP2M1 (IntAct) [PMID 31413325]; AP3D1 (IntAct) [PMID 31413325]; APLP2 (IntAct) [PMID 32814053]; APPL2 (IntAct) [PMID 31413325]; ASCC2 (IntAct) [PMID 32525608]; ATAD3A (IntAct) [PMID 32525608]; ATF7IP (IntAct) [PMID 31413325]; ATG16L1 (BioGRID) [PMID 30196744]; ATG5 (IntAct/BioGRID) [PMID 32296183]; ATP5IF1 (IntAct) [PMID 31413325]; ATRX (IntAct) [PMID 31413325]; ATXN2 (IntAct/BioGRID) [PMID 26949739, 29395067]; ATXN2L (IntAct/BioGRID) [PMID 26949739, 29395067, 32525608]; AURKB (BioGRID) [PMID 31586073]; BAG3 (BioGRID) [PMID 23824909]; BAIAP2 (IntAct) [PMID 31413325]; BANK1 (IntAct) [PMID 31413325]; BBS5 (IntAct) [PMID 31413325]; BCAP29 (IntAct) [PMID 31413325]; BCL7B (IntAct/BioGRID) [PMID 26186194, 28514442, 33961781]; BCLAF1 (IntAct/BioGRID) [PMID 26496610, 29395067, 32525608]; BEX4 (IntAct/BioGRID) [PMID 21653829]; BLTP1 (IntAct) [PMID 31413325]; BMI1 (IntAct) [PMID 34316702].
FMR1 interacts with BRD4 (BioGRID) [PMID 31239290]; BRD7 (BioGRID) [PMID 30940648]; BTBD1 (IntAct) [PMID 31413325]; BTBD10 (IntAct) [PMID 31413325]; BTF3 (BioGRID) [PMID 33644029]; BTRC (BioGRID) [PMID 36199071]; C1QBP (IntAct/BioGRID) [PMID 29395067, 32525608, 32877691]; C1orf35 (BioGRID) [PMID 33961781]; C7orf50 (IntAct) [PMID 32525608]; CALCOCO2 (IntAct/BioGRID) [PMID 21653829, 21903422]; CAMK2A (IntAct) [PMID 31413325]; CAMK2B (IntAct/BioGRID) [PMID 21653829]; CAND1 (IntAct) [PMID 21145461]; CAP2 (IntAct) [PMID 31413325]; CAPNS1 (IntAct) [PMID 31413325]; CAPRIN1 (IntAct/BioGRID) [PMID 26949739, 29395067, 32525608]; CASC3 (BioGRID) [PMID 29395067]; CASK (BioGRID) [PMID 30217970]; CASP8 (IntAct) [PMID 32814053]; CAVIN1 (IntAct) [PMID 31413325]; CCAR2 (IntAct/BioGRID) [PMID 21653829]; CCDC106 (IntAct) [PMID 31413325]; CCDC77 (IntAct) [PMID 31413325]; CCDC88A (IntAct) [PMID 31413325]; CCNF (BioGRID) [PMID 36114006].
FMR1 interacts with CCP110 (IntAct) [PMID 35709258]; CD6 (BioGRID) [PMID 33961781]; CDC42BPA (IntAct) [PMID 31413325]; CDC5L (IntAct) [PMID 32525608]; CDC73 (IntAct) [PMID 32525608]; CDH20 (IntAct) [PMID 31413325]; CDKN2AIP (IntAct) [PMID 32525608]; CDX1 (BioGRID) [PMID 33961781]; CECR2 (BioGRID) [PMID 31753913]; CEP135 (IntAct) [PMID 35709258]; CEP192 (IntAct) [PMID 31413325, 35709258]; CEP63 (IntAct/BioGRID) [PMID 35709258, 35989368]; CFTR (IntAct) [PMID 36012204]; CGAS (BioGRID) [PMID 30471916]; CHD1 (IntAct) [PMID 32525608]; CHD2 (IntAct) [PMID 31413325]; CHD3 (BioGRID) [PMID 28977666]; CHD4 (BioGRID) [PMID 28977666]; CHTOP (BioGRID) [PMID 29395067]; CIRBP (IntAct) [PMID 32525608]; CLASP1 (IntAct) [PMID 31413325]; CLEC14A (BioGRID) [PMID 23979707]; CLEC3B (IntAct) [PMID 31413325]; CLEC4D (BioGRID) [PMID 34709727]; CLEC4E (BioGRID) [PMID 34709727].
FMR1 interacts with CLIP3 (IntAct) [PMID 31413325]; CLTA (BioGRID) [PMID 35271311]; CLTC (IntAct) [PMID 31413325]; CLU (IntAct) [PMID 31413325]; CMAS (IntAct) [PMID 31413325]; CNTN1 (IntAct) [PMID 31413325]; COG6 (IntAct) [PMID 31413325]; COL4A5 (IntAct) [PMID 31413325]; CPEB4 (BioGRID) [PMID 29395067]; CREBZF (IntAct) [PMID 31413325]; CRMP1 (IntAct) [PMID 31413325]; CSDE1 (BioGRID) [PMID 29395067]; CTBP1 (IntAct) [PMID 31041561]; CTNNB1 (BioGRID) [PMID 30361391]; CTR9 (IntAct) [PMID 32525608]; CTTN (IntAct) [PMID 28877994]; CUL2 (IntAct) [PMID 21145461]; CUL3 (IntAct) [PMID 21145461]; CUX1 (IntAct/BioGRID) [PMID 26949739]; CWC15 (IntAct/BioGRID) [PMID 26949739]; CWC25 (IntAct/BioGRID) [PMID 32296183]; CXXC5 (IntAct) [PMID 31413325]; CYFIP1 (IntAct/BioGRID/HPRD) [PMID 11438699]; CYFIP2 (IntAct/BioGRID/HPRD) [PMID 11438699, 12837692]; CYLD (BioGRID) [PMID 27591049].
FMR1 interacts with DAZL (BioGRID) [PMID 29395067]; DCTPP1 (IntAct/BioGRID) [PMID 21653829]; DDRGK1 (BioGRID) [PMID 32807901]; DDX3X (BioGRID) [PMID 29395067]; DDX41 (IntAct) [PMID 25920683]; DDX5 (IntAct) [PMID 32525608]; DDX6 (IntAct) [PMID 26184334]; DEDD2 (IntAct) [PMID 31413325]; DEF8 (IntAct) [PMID 31413325]; DGKD (IntAct/BioGRID) [PMID 21653829]; DHX36 (IntAct) [PMID 32525608]; DHX57 (BioGRID) [PMID 29395067]; DHX9 (IntAct/BioGRID) [PMID 26949739]; DICER1 (IntAct) [PMID 21858095]; DKC1 (IntAct/BioGRID) [PMID 26949739]; DLD (IntAct/BioGRID) [PMID 29128334]; DLST (IntAct/BioGRID) [PMID 29128334]; DNAJA2 (IntAct) [PMID 31413325]; DNAJB11 (IntAct) [PMID 31413325]; DNPEP (IntAct) [PMID 31413325]; DOT1L (BioGRID) [PMID 35850772]; DPP4 (BioGRID) [PMID 34709727]; DPP9 (IntAct) [PMID 32814053]; DPYD (IntAct) [PMID 31413325]; DRAP1 (IntAct) [PMID 31413325].
FMR1 interacts with DSTN (IntAct) [PMID 32525608]; DYNC1H1 (IntAct) [PMID 31413325]; E2F4 (BioGRID) [PMID 35253629]; ECT2 (BioGRID) [PMID 31586073]; EEF1A2 (IntAct/BioGRID) [PMID 26949739]; EEF1D (IntAct) [PMID 31413325]; EEF2 (IntAct) [PMID 32525608]; EFHC1 (IntAct/BioGRID) [PMID 32296183]; EIF2AK2 (IntAct) [PMID 32525608]; EIF3K (IntAct) [PMID 32525608]; EIF4A3 (IntAct/BioGRID) [PMID 23084401]; EIF4E (BioGRID) [PMID 30361391]; EIF4EBP1 (IntAct) [PMID 18805096]; EIF4ENIF1 (IntAct/BioGRID) [PMID 29395067, 31413325]; EIF4G1 (IntAct/BioGRID) [PMID 26949739, 32525608]; EIF6 (IntAct) [PMID 32525608]; ELK1 (IntAct) [PMID 32814053]; ELOA (IntAct) [PMID 31413325]; ENOX1 (IntAct) [PMID 31413325]; EPB41L1 (IntAct) [PMID 31413325]; EPB41L2 (IntAct) [PMID 31413325]; EPB41L3 (IntAct) [PMID 31413325]; EPS15 (IntAct) [PMID 31413325]; ERH (IntAct/BioGRID) [PMID 29395067, 32525608]; ESR1 (IntAct/BioGRID) [PMID 21182205, 33731348].
FMR1 interacts with ESR2 (IntAct) [PMID 21182203]; EWSR1 (IntAct) [PMID 32525608]; EXOC5 (IntAct) [PMID 31413325]; EXOSC10 (IntAct) [PMID 32525608]; EZH2 (BioGRID) [PMID 27634302]; FAF1 (IntAct) [PMID 31413325]; FAM120A (IntAct/BioGRID) [PMID 29395067, 32525608]; FAM98A (IntAct) [PMID 32525608]; FANCD2 (BioGRID) [PMID 31180492]; FAU (IntAct) [PMID 32525608]; FBL (BioGRID) [PMID 34079125]; FBLIM1 (IntAct) [PMID 31413325]; FBXO11 (IntAct) [PMID 31413325]; FBXO38 (IntAct) [PMID 31413325]; FBXO4 (BioGRID) [PMID 29142209]; FBXW7 (BioGRID) [PMID 25720964, 29346117, 33658012]; FGL2 (IntAct) [PMID 31413325]; FLNA (IntAct) [PMID 31413325]; FMNL2 (IntAct) [PMID 31413325]; FNBP1 (IntAct) [PMID 31413325]; FNBP1L (IntAct) [PMID 31413325]; FSD2 (IntAct/BioGRID) [PMID 24722188, 25416956]; FTSJ3 (IntAct) [PMID 32525608]; FUBP3 (IntAct/BioGRID) [PMID 26949739, 29395067]; FUS (IntAct) [PMID 27460707, 32525608].
FMR1 interacts with FXR1 (IntAct/BioGRID/HPRD) [PMID 7489725, 8668200, 21653829, 24778252, 24981860, 26186194 and 5 more]; FXR2 (IntAct/BioGRID/HPRD) [PMID 7489725, 8668200, 10567518, 21653829, 24722188, 24778252 and 8 more]; FZR1 (BioGRID) [PMID 25913861]; G3BP1 (IntAct/BioGRID) [PMID 26777405, 29395067, 32525608]; G3BP2 (IntAct/BioGRID) [PMID 29395067, 34901782, 35271311]; GBA1 (IntAct/BioGRID) [PMID 26496610]; GBF1 (IntAct) [PMID 31413325]; GFPT1 (IntAct) [PMID 31413325]; GLDC (BioGRID) [PMID 34244482]; GLE1 (BioGRID) [PMID 29395067]; GNL2 (IntAct) [PMID 32525608]; GOLGA8B (IntAct) [PMID 31413325]; GPC1 (IntAct) [PMID 32525608]; GPRASP1 (IntAct) [PMID 31413325]; GRIP2 (IntAct/BioGRID) [PMID 21653829]; GRSF1 (BioGRID) [PMID 32877691]; GSK3A (BioGRID) [PMID 27684187]; H1-0 (IntAct) [PMID 31413325]; H4C1 (BioGRID) [PMID 30804502]; H4C11 (BioGRID) [PMID 30804502]; H4C12 (BioGRID) [PMID 30804502]; H4C13 (BioGRID) [PMID 30804502]; H4C14 (BioGRID) [PMID 30804502]; H4C15 (BioGRID) [PMID 30804502]; H4C16 (BioGRID) [PMID 30804502].
FMR1 interacts with H4C2 (BioGRID) [PMID 30804502]; H4C3 (BioGRID) [PMID 30804502]; H4C4 (BioGRID) [PMID 30804502]; H4C5 (BioGRID) [PMID 30804502]; H4C6 (BioGRID) [PMID 30804502]; H4C8 (BioGRID) [PMID 30804502]; H4C9 (BioGRID) [PMID 30804502]; HABP4 (IntAct/BioGRID) [PMID 21771594, 28695742]; HADHA (IntAct) [PMID 32525608]; HDAC3 (IntAct) [PMID 31413325]; HDLBP (IntAct/BioGRID) [PMID 31413325, 32525608, 36244648]; HECTD1 (BioGRID) [PMID 33711283]; HIF1AN (IntAct/BioGRID) [PMID 26972000]; HLTF (IntAct) [PMID 31413325]; HMBOX1 (IntAct/BioGRID) [PMID 26949739]; HMG20A (IntAct) [PMID 31413325]; HNF4A (BIND) [PMID 14988562]; HNRNPK (IntAct) [PMID 31413325]; HNRNPU (IntAct) [PMID 32525608]; HOMER3 (IntAct/BioGRID) [PMID 21653829]; HSPA5 (IntAct) [PMID 31413325]; IFI16 (BioGRID) [PMID 25693804]; IFITM1 (BioGRID) [PMID 34709727]; IFITM3 (BioGRID) [PMID 34709727]; IGBP1 (IntAct) [PMID 31413325].
FMR1 interacts with IGF2BP1 (IntAct/BioGRID) [PMID 26949739]; IGF2BP2 (BioGRID) [PMID 29395067]; IGF2BP3 (IntAct/BioGRID) [PMID 26949739, 32525608]; IGHMBP2 (IntAct) [PMID 32525608]; IK (IntAct) [PMID 31413325]; ILF3 (IntAct) [PMID 32525608]; INAVA (IntAct/BioGRID) [PMID 29420262]; INCA1 (IntAct/BioGRID) [PMID 24722188]; JUN (IntAct) [PMID 25609649]; KALRN (IntAct) [PMID 31413325]; KBTBD2 (IntAct/BioGRID) [PMID 26186194, 28514442, 33961781]; KCNH8 (IntAct) [PMID 31413325]; KIF14 (BioGRID) [PMID 31586073]; KIF1B (IntAct) [PMID 31413325]; KIF20A (BioGRID) [PMID 31586073]; KIF23 (BioGRID) [PMID 31586073]; KIF3A (IntAct) [PMID 31413325]; KIF3B (IntAct) [PMID 31413325]; KIF3C (IntAct) [PMID 31413325]; KIF5A (IntAct) [PMID 31413325]; KIF5B (IntAct) [PMID 31413325]; KIF5C (IntAct) [PMID 31413325]; KLHL12 (IntAct) [PMID 31413325]; KPNA2 (IntAct) [PMID 32525608]; KRT222 (IntAct) [PMID 31413325].
FMR1 interacts with LARP1 (IntAct) [PMID 32525608]; LARP4 (BioGRID) [PMID 29395067]; LARP4B (BioGRID) [PMID 29395067]; LENG8 (IntAct) [PMID 31413325]; LEO1 (IntAct) [PMID 32525608]; LGALS3BP (IntAct/BioGRID) [PMID 28514442, 33961781]; LIMS1 (IntAct/BioGRID) [PMID 23414517]; LIN28A (IntAct) [PMID 34816099]; LONRF2 (IntAct) [PMID 31413325]; LRP1B (IntAct) [PMID 31413325]; LRRK2 (IntAct) [PMID 31046837]; LSG1 (IntAct) [PMID 32525608]; LSM12 (IntAct/BioGRID) [PMID 29395067, 32525608]; LSM14A (BioGRID) [PMID 29395067]; LTK (IntAct/BioGRID) [PMID 35384245]; LTV1 (IntAct) [PMID 32525608]; LUZP1 (BioGRID) [PMID 29395067]; MACF1 (IntAct) [PMID 31413325]; MACROH2A2 (IntAct) [PMID 31413325]; MAEA (IntAct) [PMID 31413325]; MAGEB6 (IntAct) [PMID 32814053]; MAGED1 (IntAct/BioGRID) [PMID 26949739]; MAGI3 (IntAct/BioGRID) [PMID 21653829]; MAGOH (IntAct/BioGRID) [PMID 23084401]; MAP1B (BIND) [PMID 15381419].
FMR1 interacts with MAP7 (BioGRID) [PMID 33961781]; MAP7D2 (IntAct) [PMID 32525608]; MAPRE1 (BioGRID) [PMID 35271311]; MAPRE3 (IntAct) [PMID 31413325]; MAPT (IntAct) [PMID 26269332]; MATR3 (IntAct) [PMID 31413325, 32525608]; MEOX1 (IntAct/BioGRID) [PMID 24722188]; MEX3A (BioGRID) [PMID 29395067]; MEX3B (BioGRID) [PMID 29395067]; MIA3 (IntAct/BioGRID) [PMID 29395067, 32525608]; MKI67 (IntAct/BioGRID) [PMID 26949251]; MKRN2 (BioGRID) [PMID 29395067, 32460013]; MME (IntAct) [PMID 32814053]; MORF4L1 (IntAct) [PMID 31413325]; MOV10 (IntAct/BioGRID) [PMID 29395067, 32525608]; MRPS28 (IntAct) [PMID 32525608]; MSL3 (IntAct) [PMID 31413325]; MTDH (IntAct/BioGRID) [PMID 32525608, 34591612]; MTF2 (IntAct) [PMID 31413325]; MTMR4 (IntAct) [PMID 31413325]; MVP (IntAct/BioGRID) [PMID 21653829]; MYBBP1A (IntAct) [PMID 32525608]; MYC (BioGRID) [PMID 35013218]; MYCN (BioGRID) [PMID 35013218]; MYO1C (IntAct) [PMID 32525608].
FMR1 interacts with MYO5A (HPRD) [PMID 12147688]; MYOM1 (IntAct) [PMID 31413325]; MYOM2 (IntAct) [PMID 31413325]; MZT1 (IntAct/BioGRID) [PMID 26496610]; NAPA (IntAct) [PMID 28877994]; NAPG (IntAct) [PMID 28877994]; NAT10 (IntAct) [PMID 32525608]; NBEAL2 (IntAct) [PMID 29187380]; NBPF15 (IntAct) [PMID 31413325]; NCBP3 (IntAct) [PMID 32960270]; NCDN (IntAct) [PMID 31413325]; NCK1 (BioGRID) [PMID 26344197]; NCL (BioGRID/HPRD) [PMID 10567518]; NCOR1 (IntAct) [PMID 31413325]; NECAB2 (IntAct/BioGRID) [PMID 21653829]; NEUROD2 (IntAct) [PMID 31413325]; NFE2L1 (IntAct) [PMID 31413325]; NFE2L3 (IntAct) [PMID 31413325]; NFRKB (IntAct) [PMID 31413325]; NGLY1 (IntAct) [PMID 31413325]; NOMO2 (IntAct) [PMID 31413325]; NONO (IntAct) [PMID 32525608]; NOP2 (IntAct) [PMID 32525608]; NPM1 (IntAct/BioGRID) [PMID 32525608, 35271311]; NR3C1 (BioGRID) [PMID 31182584].
FMR1 interacts with NRF1 (IntAct) [PMID 31413325]; NSD2 (IntAct) [PMID 31413325]; NTRK1 (BioGRID) [PMID 25921289]; NUFIP1 (BioGRID/HPRD) [PMID 10556305, 12837692]; NUFIP2 (IntAct/DIP/BioGRID/HPRD) [PMID 12837692, 16407062, 29395067, 32525608]; NUPR1 (BioGRID) [PMID 32780723]; ODF2 (IntAct) [PMID 35709258]; OLFM1 (IntAct) [PMID 31413325]; OS9 (IntAct) [PMID 31413325]; OTUD4 (BioGRID) [PMID 29395067]; PA2G4 (IntAct) [PMID 31413325]; PABPC1 (IntAct) [PMID 32525608]; PARP1 (IntAct) [PMID 32525608]; PCCA (IntAct) [PMID 31413325]; PCDHGB2 (IntAct) [PMID 31413325]; PCM1 (IntAct) [PMID 31413325]; PCNX2 (IntAct) [PMID 31413325]; PDCD4 (IntAct) [PMID 32525608]; PDHA1 (IntAct/BioGRID) [PMID 29128334]; PHF1 (BioGRID) [PMID 29846670]; PHGDH (IntAct) [PMID 28877994]; PIAS1 (IntAct) [PMID 31413325]; PIAS2 (IntAct) [PMID 31413325]; PIAS3 (IntAct) [PMID 31413325]; PICK1 (IntAct/BioGRID) [PMID 21653829, 31413325].
FMR1 interacts with PITPNA (IntAct) [PMID 31413325]; PLEKHA4 (BioGRID) [PMID 31091453]; PLEKHA7 (IntAct) [PMID 28877994]; PLRG1 (IntAct/BioGRID) [PMID 26949739]; PNISR (IntAct) [PMID 31413325]; PNN (IntAct/BioGRID) [PMID 26949739]; POC5 (IntAct) [PMID 35709258]; POLR1C (IntAct/BioGRID) [PMID 32296183]; POP1 (IntAct) [PMID 32525608]; POTEE (BioGRID) [PMID 24778252]; PPFIBP1 (IntAct) [PMID 31413325]; PPP1R12C (IntAct/BioGRID) [PMID 21653829]; PPP2CB (IntAct) [PMID 32814053]; PPP2R5A (IntAct) [PMID 31413325]; PRC1 (BioGRID) [PMID 31586073]; PRDM2 (IntAct) [PMID 31413325]; PRDM4 (IntAct) [PMID 31413325]; PRKAA1 (IntAct/BioGRID) [PMID 20562859]; PRKAR1A (IntAct) [PMID 31413325]; PRKCB (IntAct) [PMID 31413325]; PRKN (BioGRID) [PMID 35256949]; PRMT1 (BioGRID) [PMID 29395067, 34728620]; PRMT5 (IntAct) [PMID 32525608]; PRPF19 (IntAct) [PMID 31413325]; PRRC2A (IntAct/BioGRID) [PMID 26949739, 29395067].
FMR1 interacts with PRRC2B (BioGRID) [PMID 29395067]; PRRC2C (IntAct/BioGRID) [PMID 26949739, 29395067, 32525608]; PSEN1 (IntAct) [PMID 32814053]; PSMC3 (IntAct) [PMID 31413325]; PSMD11 (IntAct) [PMID 31413325]; PSMD3 (IntAct/BioGRID) [PMID 26949739]; PSME3 (IntAct/BioGRID) [PMID 21653829]; PSPC1 (BioGRID) [PMID 35271311]; PTPN11 (IntAct) [PMID 35384245]; PUM1 (BioGRID) [PMID 29395067]; PUM2 (BioGRID) [PMID 29395067]; PUM3 (IntAct) [PMID 32525608]; PURA (HPRD) [PMID 12147688]; PWWP2A (IntAct) [PMID 31413325]; R3HDM1 (BioGRID) [PMID 29395067]; RAC1 (BioGRID) [PMID 35271311]; RAF1 (BioGRID) [PMID 36244648]; RANBP9 (BIND/IntAct/BioGRID/HPRD) [PMID 15381419, 31413325]; RARA (BioGRID) [PMID 35271311]; RASGRP1 (IntAct) [PMID 31413325]; RASSF2 (IntAct) [PMID 31413325]; RASSF3 (IntAct) [PMID 31413325]; RBBP6 (BioGRID) [PMID 32460013]; RBM14 (BioGRID) [PMID 30217970]; RBM39 (BioGRID) [PMID 28302793].
FMR1 interacts with RBM42 (BioGRID) [PMID 35271311]; RBM8A (BioGRID) [PMID 35271311]; RBMS1 (BioGRID) [PMID 29395067]; RBMX (IntAct) [PMID 31413325]; RC3H1 (BioGRID) [PMID 29395067]; RC3H2 (BioGRID) [PMID 29395067]; RFX7 (IntAct) [PMID 31413325]; RIPOR1 (IntAct) [PMID 31413325]; RNF10 (IntAct) [PMID 31413325]; RNF113A (BioGRID) [PMID 35819319]; RNF214 (BioGRID) [PMID 29395067]; RNF41 (BioGRID) [PMID 29560723]; RPL10 (IntAct/BioGRID) [PMID 26496610]; RPL22 (IntAct) [PMID 31413325]; RPL23A (IntAct) [PMID 31413325]; RPL36 (IntAct) [PMID 32525608]; RPL5 (BioGRID) [PMID 35271311]; RPL6 (IntAct) [PMID 32525608]; RPN1 (IntAct) [PMID 28877994]; RPRD1B (IntAct) [PMID 28877994]; RPS16 (BioGRID) [PMID 35271311]; RPS19 (IntAct) [PMID 32525608]; RPS20 (BioGRID) [PMID 34079125]; RPS23 (IntAct) [PMID 32525608]; RPS27A (IntAct) [PMID 31413325].
FMR1 interacts with RPSA (IntAct) [PMID 28877994]; RRBP1 (IntAct) [PMID 28877994]; RRP12 (IntAct) [PMID 32525608]; RSPRY1 (IntAct) [PMID 28877994]; RTRAF (IntAct) [PMID 32525608]; RYBP (IntAct) [PMID 31413325]; SAFB (IntAct) [PMID 28877994, 31413325]; SDAD1 (IntAct) [PMID 32525608]; SDC4 (IntAct) [PMID 28877994]; SEC13 (IntAct) [PMID 28877994]; SEC23A (IntAct) [PMID 28877994]; SEC23B (IntAct) [PMID 28877994]; SEC24C (IntAct) [PMID 28877994]; SECISBP2 (BioGRID) [PMID 29395067]; SEH1L (IntAct) [PMID 28877994]; SEMA7A (IntAct) [PMID 28877994]; SEPHS1 (IntAct) [PMID 28877994]; SEPTIN2 (IntAct) [PMID 28877994]; SEPTIN4 (IntAct) [PMID 31413325]; SEPTIN5 (IntAct) [PMID 31413325]; SEPTIN7 (IntAct) [PMID 28877994, 31413325]; SERBP1 (IntAct/BioGRID) [PMID 24205981, 32525608, 34079125]; SERPINH1 (IntAct) [PMID 28877994]; SET (IntAct) [PMID 28877994]; SETD1A (IntAct) [PMID 28877994].
FMR1 interacts with SF1 (IntAct) [PMID 28877994]; SF3B1 (IntAct) [PMID 31413325]; SF3B2 (BioGRID) [PMID 30217970]; SFPQ (IntAct/BioGRID) [PMID 21653829, 28877994, 31413325, 32525608]; SGF29 (IntAct) [PMID 28877994]; SGTA (IntAct) [PMID 28877994]; SH3GL1 (IntAct) [PMID 28877994]; SH3GLB2 (IntAct) [PMID 31413325]; SH3KBP1 (IntAct) [PMID 28877994]; SHARPIN (IntAct/BioGRID) [PMID 21653829]; SHKBP1 (IntAct) [PMID 28877994]; SIPA1L1 (IntAct) [PMID 31413325]; SIPA1L3 (IntAct) [PMID 28877994]; SIRT6 (BioGRID) [PMID 34244565]; SIRT7 (BioGRID) [PMID 22586326]; SKIC2 (IntAct) [PMID 32525608]; SKIC3 (IntAct) [PMID 32525608]; SLBP (IntAct) [PMID 28877994]; SMARCA1 (IntAct) [PMID 31413325]; SMARCA4 (IntAct) [PMID 31413325]; SMARCB1 (IntAct) [PMID 30108113]; SMG1 (BioGRID) [PMID 29395067]; SMG7 (BioGRID) [PMID 29395067]; SMG8 (BioGRID) [PMID 29395067]; SMN1 (IntAct) [PMID 28877994].
FMR1 interacts with SMN2 (IntAct) [PMID 28877994]; SMTN (IntAct) [PMID 28877994]; SNCA (IntAct/BioGRID) [PMID 26496610]; SND1 (IntAct) [PMID 32525608]; SNRNP70 (IntAct/BioGRID) [PMID 28877994, 29802200]; SNW1 (IntAct) [PMID 28877994, 32525608]; SNX13 (IntAct) [PMID 31413325]; SNX18 (IntAct) [PMID 31413325]; SNX6 (IntAct) [PMID 31413325]; SNX9 (IntAct) [PMID 28877994]; SON (IntAct) [PMID 31413325]; SORBS1 (IntAct) [PMID 28877994]; SORBS2 (IntAct) [PMID 28877994]; SPAG5 (IntAct/BioGRID) [PMID 24722188]; SPATS2 (IntAct) [PMID 31413325]; SPATS2L (IntAct) [PMID 31413325]; SPINT1 (IntAct) [PMID 28877994]; SPPL2B (IntAct) [PMID 32814053]; SPTAN1 (IntAct) [PMID 28877994, 31413325]; SPTBN1 (IntAct) [PMID 28877994]; SQSTM1 (IntAct) [PMID 28877994, 32525608]; SRC (IntAct) [PMID 28877994]; SRGAP2 (IntAct) [PMID 31413325]; SRGAP3 (IntAct) [PMID 31413325]; SRPK1 (IntAct) [PMID 32525608].
FMR1 interacts with SRRM2 (IntAct) [PMID 28877994]; SRRT (IntAct) [PMID 28877994]; SRSF3 (IntAct) [PMID 32525608]; SSBP1 (IntAct) [PMID 32525608]; SSR1 (IntAct) [PMID 28877994]; SSX2IP (IntAct/BioGRID) [PMID 26638075]; STAU1 (IntAct/BioGRID/HPRD) [PMID 12147688, 15121898, 15303970, 30948266, 36232890]; STIM2 (IntAct) [PMID 31413325]; STOML2 (IntAct) [PMID 28877994]; STON2 (IntAct) [PMID 28877994]; STRAP (BioGRID) [PMID 29395067]; STUB1 (BioGRID) [PMID 25268320]; SUMO1 (IntAct) [PMID 31413325]; SUOX (IntAct/BioGRID) [PMID 32296183]; SUZ12 (BioGRID) [PMID 24457600, 27634302]; SYK (IntAct/BioGRID) [PMID 32707033]; SYNCRIP (IntAct/BioGRID) [PMID 29395067, 32525608]; SYT1 (IntAct) [PMID 31413325]; SYT11 (IntAct) [PMID 31413325]; TACC2 (IntAct/BioGRID) [PMID 21653829]; TAF1 (IntAct) [PMID 31413325]; TAF8 (IntAct/BioGRID) [PMID 26949739]; TAF9B (IntAct/BioGRID) [PMID 26949739]; TBK1 (IntAct/BioGRID) [PMID 21903422, 36264362]; TBKBP1 (IntAct/BioGRID) [PMID 21903422].
FMR1 interacts with TCOF1 (IntAct/BioGRID) [PMID 30021884]; TDRD3 (IntAct/BioGRID) [PMID 18632687, 18664458, 24778252, 24981860, 29395067, 31413325]; TFAP2A (BioGRID) [PMID 20351096]; TFG (IntAct) [PMID 32525608]; TGFB3 (IntAct) [PMID 31413325]; TGIF1 (IntAct) [PMID 32814053]; TGM2 (IntAct) [PMID 32814053]; TGM3 (IntAct) [PMID 32525608]; THOC1 (IntAct/BioGRID) [PMID 26496610]; THRB (IntAct) [PMID 31413325]; TKT (IntAct) [PMID 32525608]; TLE4 (BioGRID) [PMID 33361760]; TLK1 (IntAct) [PMID 31413325]; TMPRSS2 (BioGRID) [PMID 34709727]; TNIP1 (BioGRID) [PMID 36898370]; TNIP2 (BioGRID) [PMID 27609421]; TNRC6B (BioGRID) [PMID 29395067]; TOP2A (BioGRID) [PMID 35271311]; TOP3B (BioGRID) [PMID 29395067, 34709727]; TPD52L2 (BioGRID) [PMID 24981860]; TPX2 (IntAct) [PMID 32525608]; TRIM2 (IntAct) [PMID 31413325]; TRIM28 (IntAct) [PMID 32525608]; TRIM31 (BioGRID) [PMID 34650049]; TRIM41 (IntAct) [PMID 31413325].
FMR1 interacts with TRIM56 (BioGRID) [PMID 29395067]; TRIM67 (BioGRID) [PMID 36215168]; TRIM8 (IntAct) [PMID 31413325]; TRIM9 (IntAct) [PMID 31413325]; TRIP4 (BioGRID) [PMID 27684187]; TSNAXIP1 (IntAct) [PMID 31413325]; TSPYL2 (IntAct) [PMID 31413325]; TSPYL4 (IntAct) [PMID 31413325]; TSR1 (IntAct) [PMID 32525608]; TTC33 (IntAct) [PMID 31413325]; TTF1 (IntAct) [PMID 31413325]; TUBB3 (BioGRID) [PMID 29395067]; TUBB6 (IntAct/BioGRID) [PMID 26949739]; TXN (IntAct) [PMID 34237247]; UBA6 (IntAct/BioGRID) [PMID 26496610]; UBAC1 (IntAct) [PMID 31413325]; UBAP2 (IntAct/BioGRID) [PMID 29395067, 31413325]; UBAP2L (IntAct/BioGRID) [PMID 26949739, 29395067, 32525608]; UBE2I (IntAct/BioGRID/HPRD) [PMID 11367701, 26496610, 31413325]; UBE2O (IntAct) [PMID 31413325]; UBR5 (IntAct) [PMID 31413325]; UCHL1 (IntAct) [PMID 31413325]; UFL1 (IntAct/BioGRID) [PMID 31413325, 32807901]; UNC13A (IntAct) [PMID 31413325]; UNK (BioGRID) [PMID 29395067].
FMR1 interacts with UPF1 (BioGRID) [PMID 29395067]; USP10 (IntAct/BioGRID) [PMID 29395067, 32525608]; USP11 (IntAct/BioGRID) [PMID 31413325, 33567341, 36490346]; USP14 (BioGRID) [PMID 30425250]; USP5 (IntAct) [PMID 31413325]; USP7 (BioGRID) [PMID 36243803]; VANGL1 (IntAct/BioGRID) [PMID 26949739]; VANGL2 (IntAct/BioGRID) [PMID 26949739]; VCP (IntAct) [PMID 32525608]; VDAC2 (IntAct) [PMID 32814053]; VPS39 (IntAct) [PMID 31413325]; VPS72 (IntAct) [PMID 31413325]; WBP2NL (IntAct/BioGRID) [PMID 26186194, 28514442, 32296183, 33961781]; WDR5 (IntAct) [PMID 31413325]; WDR77 (BioGRID) [PMID 28977470]; WEE2-AS1 (BioGRID) [PMID 36123327]; WNT5A (IntAct/BioGRID) [PMID 26949739]; WTAP (IntAct/BioGRID) [PMID 26949739]; WWP2 (BioGRID) [PMID 25071155, 31048545]; XRCC6 (IntAct) [PMID 32525608]; XRN2 (IntAct) [PMID 32525608]; YBX1 (IntAct/HPRD) [PMID 11162447, 31413325]; YBX3 (IntAct) [PMID 32525608]; YTHDC2 (IntAct) [PMID 32525608]; YTHDF1 (BioGRID) [PMID 29395067].
FMR1 interacts with YTHDF2 (BioGRID) [PMID 29395067]; YTHDF3 (BioGRID) [PMID 29395067]; ZBP1 (BioGRID) [PMID 21903422]; ZBTB18 (IntAct) [PMID 35800763]; ZBTB2 (BioGRID) [PMID 33301849]; ZBTB3 (BioGRID) [PMID 33961781]; ZBTB38 (IntAct) [PMID 31413325]; ZBTB42 (IntAct/BioGRID) [PMID 32296183]; ZC3H12B (IntAct) [PMID 31413325]; ZC3H7A (BioGRID) [PMID 29395067]; ZC3H7B (BioGRID) [PMID 29395067]; ZC3HAV1 (IntAct/BioGRID) [PMID 29395067, 32525608]; ZC4H2 (IntAct) [PMID 31413325]; ZCCHC12 (IntAct) [PMID 31413325]; ZFC3H1 (IntAct) [PMID 31413325]; ZFPM2 (IntAct/BioGRID) [PMID 21653829]; ZMAT1 (IntAct) [PMID 31413325]; ZMYND8 (IntAct/BioGRID) [PMID 21653829]; ZNF10 (IntAct) [PMID 31413325]; ZNF142 (IntAct) [PMID 31413325]; ZNF184 (IntAct) [PMID 31413325]; ZNF250 (IntAct) [PMID 31413325]; ZNF285 (IntAct) [PMID 31413325]; ZNF287 (IntAct) [PMID 31413325]; ZNF33A (IntAct) [PMID 31413325].
FMR1 interacts with ZNF33B (IntAct) [PMID 31413325]; ZNF34 (IntAct) [PMID 31413325]; ZNF365 (IntAct) [PMID 31413325]; ZNF451 (IntAct) [PMID 31413325]; ZNF594 (IntAct) [PMID 31413325]; ZNF598 (BioGRID) [PMID 29395067]; ZNF622 (IntAct) [PMID 32525608]; ZNF721 (IntAct) [PMID 31413325]; ZNF777 (IntAct) [PMID 31413325]; ZNHIT1 (IntAct) [PMID 32814053]; ZRANB1 (BioGRID) [PMID 35944360].
FMR1 is in a complex with CYFIP1 (IntAct) [PMID 14681455, 18805096, 26013047]; EIF4E (IntAct) [PMID 14681455, 18805096, 26013047].